# GO0048010 vascular endothelial growth factor receptor signaling pathway

Organism: Mus musculus
Source: miEAA, miRWalk GO mature

microRNAs (26):
mmu-let-7b-5p, mmu-miR-106b-5p, mmu-miR-122-5p, mmu-miR-124-3p, mmu-miR-141-3p, mmu-miR-149-5p, mmu-miR-150-5p, mmu-miR-16-5p, mmu-miR-17-5p, mmu-miR-181a-5p, mmu-miR-200a-3p, mmu-miR-200b-3p, mmu-miR-200c-3p, mmu-miR-206-3p, mmu-miR-20a-5p, mmu-miR-20b-5p, mmu-miR-219a-5p, mmu-miR-223-3p, mmu-miR-324-3p, mmu-miR-340-5p, mmu-miR-34b-5p, mmu-miR-362-5p, mmu-miR-370-3p, mmu-miR-429-3p, mmu-miR-9-5p,
mmu-miR-93-5p
